Organism: Homo sapiens
Source: Gene Ontology annotations
Aspect: molecular function
Evidence codes: EXP inferred from experiment; IEA electronic annotation

Genes annotated directly (1):
- TGM2 (transglutaminase 2): enables, EXP PMID:32273471; IEA

GO term: peptide dopaminyltransferase activity
Catalysis of the reaction: dopamine + L-glutaminyl-[protein] = 5-dopaminyl-L-glutamyl-[protein] + NH4+.
Identifier: GO:0120296
Parent terms: is a acyltransferase activity, transferring groups other than amino-acyl groups
Child terms with annotated genes: histone dopaminyltransferase activity (1)
